cytoplasmic side of trans-Golgi network transport vesicle membrane
Bos taurus, Gene Ontology annotations

The leaflet of the trans-Golgi network transport vesicle membrane that faces the cytoplasm, including any protein embedded in, attached to, or peripherally associated with it.

Identifier: GO:0098541
Synonyms: external side of trans-Golgi network transport vesicle membrane
Parent terms: is a cytoplasmic side of transport vesicle membrane; part of trans-Golgi network transport vesicle membrane
Aspect: cellular component
Evidence codes: IEA electronic annotation

Genes annotated directly (1):
- AP4B1 (adaptor related protein complex 4 subunit beta 1): located in, IEA
